Organism: Homo sapiens
Source: HGNC gene groups

Members (7):
PFDN2, PFDN6, DNAAF10, URI1, PDRG1, ASDURF, UXT

Gene group: Prefoldin-like complex
References: PMID:31738558, PMID:28561026.
Identifier: HGNC group 1496
Parent terms: subgroup of PAQosome
